fatty acid beta-oxidation (GO:0006635)
Homo sapiens, miEAA, GO Annotations indirect mature

microRNAs (286):
hsa-let-7a-5p, hsa-let-7b-5p, hsa-let-7c-5p, hsa-let-7d-5p, hsa-let-7e-5p, hsa-let-7f-5p, hsa-let-7g-5p, hsa-let-7i-5p, hsa-miR-1-3p, hsa-miR-103a-3p, hsa-miR-106b-5p, hsa-miR-107, hsa-miR-10a-5p, hsa-miR-1208, hsa-miR-122-3p, hsa-miR-1226-3p, hsa-miR-1229-3p, hsa-miR-124-3p, hsa-miR-1252-3p, hsa-miR-1257, hsa-miR-1260b, hsa-miR-1271-3p, hsa-miR-1273h-5p, hsa-miR-128-3p, hsa-miR-1285-3p,
hsa-miR-1291, hsa-miR-130a-3p, hsa-miR-130b-3p, hsa-miR-135a-5p, hsa-miR-135b-5p, hsa-miR-142-3p, hsa-miR-142-5p, hsa-miR-143-5p, hsa-miR-146a-5p, hsa-miR-146b-5p, hsa-miR-148a-3p, hsa-miR-148b-3p, hsa-miR-149-3p, hsa-miR-151a-3p, hsa-miR-152-3p, hsa-miR-155-5p, hsa-miR-15a-5p, hsa-miR-15b-3p, hsa-miR-15b-5p, hsa-miR-16-5p, hsa-miR-17-5p, hsa-miR-182-5p, hsa-miR-183-5p, hsa-miR-186-5p, hsa-miR-188-3p,
hsa-miR-192-3p, hsa-miR-192-5p, hsa-miR-193b-3p, hsa-miR-195-5p, hsa-miR-196a-3p, hsa-miR-196a-5p, hsa-miR-196b-5p, hsa-miR-19a-3p, hsa-miR-19b-3p, hsa-miR-202-3p, hsa-miR-204-5p, hsa-miR-205-3p, hsa-miR-20a-5p, hsa-miR-20b-5p, hsa-miR-21-5p, hsa-miR-211-5p, hsa-miR-214-5p, hsa-miR-215-5p, hsa-miR-218-5p, hsa-miR-221-3p, hsa-miR-2276-5p, hsa-miR-23a-3p, hsa-miR-23b-3p, hsa-miR-24-3p, hsa-miR-26b-5p,
hsa-miR-29b-3p, hsa-miR-301a-3p, hsa-miR-301b-3p, hsa-miR-302a-3p, hsa-miR-302b-3p, hsa-miR-302c-3p, hsa-miR-302d-3p, hsa-miR-302e, hsa-miR-3065-5p, hsa-miR-3074-5p, hsa-miR-30a-3p, hsa-miR-30b-3p, hsa-miR-30c-1-3p, hsa-miR-30c-2-3p, hsa-miR-30d-3p, hsa-miR-30e-3p, hsa-miR-31-5p, hsa-miR-3116, hsa-miR-3117-3p, hsa-miR-3122, hsa-miR-3154, hsa-miR-3165, hsa-miR-3169, hsa-miR-3174, hsa-miR-3180-5p,
hsa-miR-3184-3p, hsa-miR-3187-5p, hsa-miR-32-5p, hsa-miR-320a-3p, hsa-miR-324-5p, hsa-miR-328-3p, hsa-miR-331-3p, hsa-miR-33a-5p, hsa-miR-340-5p, hsa-miR-346, hsa-miR-34a-5p, hsa-miR-3609, hsa-miR-363-5p, hsa-miR-3646, hsa-miR-3652, hsa-miR-3664-5p, hsa-miR-3666, hsa-miR-3689a-3p, hsa-miR-3689b-3p, hsa-miR-3689c, hsa-miR-372-3p, hsa-miR-373-3p, hsa-miR-374b-3p, hsa-miR-375-3p, hsa-miR-378a-3p,
hsa-miR-383-3p, hsa-miR-3913-5p, hsa-miR-3942-3p, hsa-miR-411-5p, hsa-miR-421, hsa-miR-424-5p, hsa-miR-4252, hsa-miR-4263, hsa-miR-4267, hsa-miR-4276, hsa-miR-4284, hsa-miR-4287, hsa-miR-4293, hsa-miR-4295, hsa-miR-4318, hsa-miR-4427, hsa-miR-4430, hsa-miR-4433a-3p, hsa-miR-4458, hsa-miR-4469, hsa-miR-4493, hsa-miR-4496, hsa-miR-4500, hsa-miR-4505, hsa-miR-450a-1-3p,
hsa-miR-4522, hsa-miR-4524a-5p, hsa-miR-4524b-5p, hsa-miR-454-3p, hsa-miR-4671-3p, hsa-miR-4680-3p, hsa-miR-4685-3p, hsa-miR-4699-3p, hsa-miR-4703-3p, hsa-miR-4708-3p, hsa-miR-4717-5p, hsa-miR-4720-3p, hsa-miR-4722-3p, hsa-miR-4724-5p, hsa-miR-4728-5p, hsa-miR-4733-5p, hsa-miR-4753-5p, hsa-miR-4759, hsa-miR-4762-3p, hsa-miR-4762-5p, hsa-miR-4768-3p, hsa-miR-4773, hsa-miR-4776-3p, hsa-miR-4786-5p, hsa-miR-484,
hsa-miR-493-3p, hsa-miR-497-5p, hsa-miR-5000-5p, hsa-miR-5003-3p, hsa-miR-503-5p, hsa-miR-5094, hsa-miR-5100, hsa-miR-511-3p, hsa-miR-511-5p, hsa-miR-5187-3p, hsa-miR-5189-5p, hsa-miR-5190, hsa-miR-519a-3p, hsa-miR-519b-3p, hsa-miR-519c-3p, hsa-miR-519d-3p, hsa-miR-520a-3p, hsa-miR-520a-5p, hsa-miR-520b-3p, hsa-miR-520c-3p, hsa-miR-520d-3p, hsa-miR-520e-3p, hsa-miR-520f-3p, hsa-miR-520g-3p, hsa-miR-520h,
hsa-miR-525-5p, hsa-miR-526b-5p, hsa-miR-548a-3p, hsa-miR-548ag, hsa-miR-548ah-5p, hsa-miR-548ai, hsa-miR-548ba, hsa-miR-550a-3-5p, hsa-miR-550a-5p, hsa-miR-550b-2-5p, hsa-miR-5586-5p, hsa-miR-5589-5p, hsa-miR-5590-3p, hsa-miR-5680, hsa-miR-5693, hsa-miR-570-5p, hsa-miR-576-5p, hsa-miR-5787, hsa-miR-589-5p, hsa-miR-605-5p, hsa-miR-6072, hsa-miR-612, hsa-miR-615-3p, hsa-miR-622, hsa-miR-627-3p,
hsa-miR-633, hsa-miR-642a-5p, hsa-miR-646, hsa-miR-6499-3p, hsa-miR-6513-5p, hsa-miR-6514-3p, hsa-miR-654-3p, hsa-miR-656-3p, hsa-miR-661, hsa-miR-662, hsa-miR-6727-3p, hsa-miR-6741-5p, hsa-miR-6745, hsa-miR-6747-3p, hsa-miR-6775-3p, hsa-miR-6776-5p, hsa-miR-6779-5p, hsa-miR-6780a-5p, hsa-miR-6785-5p, hsa-miR-6788-5p, hsa-miR-6799-5p, hsa-miR-6807-5p, hsa-miR-6809-5p, hsa-miR-6811-3p, hsa-miR-6830-3p,
hsa-miR-6832-3p, hsa-miR-6838-5p, hsa-miR-6842-3p, hsa-miR-6844, hsa-miR-6847-3p, hsa-miR-6849-3p, hsa-miR-6851-3p, hsa-miR-6860, hsa-miR-6867-3p, hsa-miR-6867-5p, hsa-miR-6883-5p, hsa-miR-6889-3p, hsa-miR-6891-3p, hsa-miR-6892-3p, hsa-miR-7106-5p, hsa-miR-7113-3p, hsa-miR-7153-5p, hsa-miR-766-3p, hsa-miR-766-5p, hsa-miR-769-5p, hsa-miR-7977, hsa-miR-8060, hsa-miR-8074, hsa-miR-8083, hsa-miR-877-3p,
hsa-miR-877-5p, hsa-miR-887-5p, hsa-miR-889-5p, hsa-miR-9-5p, hsa-miR-92a-3p, hsa-miR-92b-3p, hsa-miR-93-5p, hsa-miR-939-3p, hsa-miR-96-5p, hsa-miR-98-5p, hsa-miR-99a-5p
